Phenotype: oxidative stress resistance: increased (1,1'-azobis(N,N-dimethylformamide))
Species: Nakaseomyces glabratus CBS 138
Database: Candida Genome Database phenotype annotations
Parent terms: is a oxidative stress resistance: increased

Genes whose perturbation gives this phenotype (1):
- AP1: overexpression, haploid, classical genetics PMID:29600281
